# UCCUGAC

Organism: Rattus norvegicus
Source: miEAA, miRBase Seed family mature

microRNAs (1):
rno-miR-378a-5p
